FIGNL1
Homo sapiens, miEAA, miRTarBase mature

microRNAs (21):
hsa-miR-6507-5p hsa-miR-612 hsa-miR-299-3p hsa-miR-5189-5p hsa-miR-4529-5p hsa-miR-3187-5p hsa-miR-3658 hsa-miR-196a-3p hsa-miR-1285-3p hsa-miR-4661-5p hsa-miR-7108-5p hsa-miR-939-3p hsa-miR-4657 hsa-miR-93-5p hsa-miR-3187-3p hsa-miR-2278 hsa-miR-4491 hsa-miR-6860 hsa-miR-661 hsa-miR-6719-3p hsa-miR-663b
